Organism: Homo sapiens
Source: singleCellBase
Tissue: Blood

Markers, PMID 33397958 (2):
NKX2-5 TNNT2

Markers, PMID 33397958 (3):
PLN, RYR2, TNNT2

Markers, PMID 33397958 (3):
EOMES LHX1 MESP1

Markers, PMID 33397958 (3):
- CBLN2 (cerebellin 2 precursor)
- HAS2 (hyaluronan synthase 2)
- ISL1 (ISL LIM homeobox 1)

Markers, PMID 33397958 (3):
CDKN3, AURKA, CDK1

Markers, PMID 33397958 (3):
MYH6, TCAP, TRH

Markers, PMID 33397958 (3):
- FLI1 (Fli-1 proto-oncogene, ETS transcription factor)
- SOX7 (SRY-box transcription factor 7)
- PECAM

Markers, PMID 33397958 (3):
- TBX18 (T-box transcription factor 18)
- WT1 (WT1 transcription factor)
- FHL1 (four and a half LIM domains 1)

Cell type: Cardiomyocytes, Blood
Subtypes: Cardioprogenitors; Early differentiating cardiomyocytes; High proliferative cardiomyocytes; Differentiated cardiomyocytes; Endothelial/blood lineage cells; Epicardial lineage cells
Papers: QKI is a critical pre-mRNA alternative splicing regulator of cardiac myofibrillogenesis and contractile function
